Eremothecium cymbalariae DBVPG#7215: curated Gene Ontology annotations
Source: UniProt-GOA
Evidence codes: ISS sequence or structural similarity

acetyl-CoA hydrolase activity (molecular function, GO:0003986)
- EAT1 (Ethanol acetyltransferase 1): enables, ISS

mitochondrion (cellular component, GO:0005739)
- EAT1: located in, ISS
